heparanase activity
Bos taurus, Gene Ontology annotations

Catalysis of the endohydrolysis of (1->4)-beta-D-glycosidic bonds of heparan sulfate chains in heparan sulfate proteoglycan.

Identifier: GO:0030305
Parent terms: is a hydrolase activity, hydrolyzing O-glycosyl compounds
Aspect: molecular function
Evidence codes: IEA electronic annotation; ISS sequence or structural similarity

Genes annotated directly (1):
- HPSE (heparanase): enables, IEA; ISS
